GO term: vitamin D 24-hydroxylase activity
Species: Canis lupus familiaris
Database: Gene Ontology annotations
Description: Catalysis of the hydroxylation of C-24 of any form of vitamin D.
Identifier: GO:0070576
Parent terms: is a steroid hydroxylase activity
Aspect: molecular function
Evidence codes: IEA electronic annotation

Genes annotated directly (1):
- CYP1A1 (cytochrome P450 family 1 subfamily A member 1): enables, IEA
